ZBTB37 (zinc finger and BTB domain containing 37)
Homo sapiens, ChEA3, ARCHS4 co-expression library

Content: the 300 genes whose expression follows the factor's most closely across public RNA-seq samples

Co-expressed genes (300):
TIGD1, SMG1, RPAP2, FRK, CFLAR, SFT2D2, KIAA1328, B4GALNT2, INTU, WDPCP, ATM, CCDC125, MACF1, MIPOL1, SMG1P1, ADAM32, SULT1B1, HELB, FSIP2, CFAP69, ATP9B, KMT2C, VPS13B, FAM228B, TMEM212,
ZNF445, CLN5, MPV17L, ODF2L, CCDC122, ALPK1, SZT2, BIRC6, ZNF562, BLTP1, ASB3, WTIP, BLOC1S6, ADAMTSL3, ZNF37BP, ASTN2, MDM4, NEDD4, ACOT11, UTRN, WDFY3, HERC1, AGO3, VPS13C, SMCHD1,
FBXO15, CYSLTR1, TNRC6B, SHISA9, NAIP, SSH2, ZNF37A, N4BP2L2, AKR1B15, HTN1, PCDHA4, MGA, ZSCAN30, TMEM182, GK5, PHC3, DDHD1, MORC4, KCNB1, TAOK1, USP34, GADL1, BRWD1, LPP, MYLK3,
PCNX1, ORC4, SYNE2, APOL4, DDX17, TET2, CFAP54, PUS7L, SMG1P3, REV3L, ZNF431, BAZ2B, FGF13, TMED9, EIF5A, ATXN3, VPS13D, CYB5R4, ABCA9, PARP15, CFL1, SPG11, MBD5, ZNF264, CCDC144A,
HLA-DQA1, ZNF587, ZNF891, RNF169, SNRPB, AKAP13, NXNL2, RPS6KA5, DICER1, ASH1L, SRD5A1, PEAK1, TMEM45A, SHPRH, ARID1B, SLFN12L, MRPL12, TEX9, LNPEP, ADRM1, ASPA, CCDC169, LYST, MCF2L2, TMEM154,
DOCK8, STK33, FRYL, NKTR, BOD1L1, GVINP1, DDX6, RHOC, ZNF280D, SPATA6L, UBN2, POU5F2, ZNF519, POLR2J3, AP2S1, TPH2, KCNV1, NFAT5, TCAF2, ZNF471, SORL1, NME2, ERVW-1, PCSK7, MED13L,
AKAP9, XRN1, LRRK2, ABCC9, NR2C2, RASEF, ZNF621, ANKRD36BP2, ZNF670-ZNF695, HNRNPA1P54, OLA1P3, KANSL1, SPTLC3, GOLGA2P5, RPL8, APOL6, ZNF506, DNAJC10, RAB1B, PHB1, MYCBP2, ZNF780A, GPATCH2L, AAK1, SYNE1,
PRELID1, TRPM7, SCAND2P, LMAN2, NHSL2, FCRL5, PLCG2, FBXL20, AP2M1, ELK4, KPNA5, USP24, BPTF, FAM221A, XAF1, DMXL1, USP33, ZNF652, SDF4, TTC7B, C5AR2, TUFM, EPB41, ZNF793, SETX,
GABPB2, CYC1, CYB5R5, MYORG, LRIG2, MYDGF, PPIB, EDF1, PFN1P2, PPP1R14B, ZNF8, MDH2, BTF3, PFN1, MCTP2, CHCHD2, DMAC2L, POTEC, NF1, AURKAIP1, POLR2E, MLF2, KANSL1L, HELZ, RALGAPA1,
NUDC, P4HB, SMAD2, SLC35E3, KMT2A, NUFIP2, MON2, DPY19L2P2, CA5B, EFHC1, USF3, USP15, ZNF736, AHCY, FKBP1A, CA5A, ZBTB8B, ZNF780B, DDOST, KLRD1, GALR1, OGT, KAT6A, CCDC30, C2CD3,
PGAM1, LCOR, HOOK3, CYP3A5, PTAR1, BSG, GET3, MGAT4C, PSMD2, PSMD8, CYP46A1, EPC1, TRAPPC3L, CAPS2, CCDC144BP, APAF1, LCLAT1, BANF1, TAF1, PPIP5K2, EYS, SRM, CLTA, MAP3K1, KIR3DX1,
COX5A, DYNAP, TUT4, TCEANC2, UNC80, RBM42, SLC25A6, PRMT1, GPR137C, SYNE3, IGFL4, ACAP2, EIF6, ZNF382, ZNF117, NPHP3, STOML2, PKM, SURF4, LRRC59, ANKRD36, ERBIN, EFCAB6, MAP3K2, LHFPL5
